Organism: Homo sapiens
Source: GeneSigDB
Tissue: Leukemia
Study organism: Human
Platform: affy_U133A
Source paper: PMID 18722011, SuppTable2q1

Genes (33):
- ADAMTS12 (ADAM metallopeptidase with thrombospondin type 1 motif 12)
- AIMP1 (aminoacyl tRNA synthetase complex interacting multifunctional protein 1)
- ANKHD1-EIF4EBP3 (ANKHD1-EIF4EBP3 readthrough)
- BACE2 (beta-secretase 2)
- CPA4 (carboxypeptidase A4)
- CTD-2514K5.2
- DNPEP (aspartyl aminopeptidase)
- EEF1G (eukaryotic translation elongation factor 1 gamma)
- FNBP1 (formin binding protein 1)
- HTRA2 (HtrA serine peptidase 2)
- ICMT (isoprenylcysteine carboxyl methyltransferase)
- LOX (lysyl oxidase)
- POP1 (POP1 ribonuclease P/MRP subunit)
- PRSS8 (serine protease 8)
- PUS7 (pseudouridine synthase 7)
- RP11-16F15.1
- RP11-592N21.1
- RPL24 (ribosomal protein L24)
- RPL26P30 (ribosomal protein L26 pseudogene 30)
- RPL36AL (ribosomal protein L36a like)
- RPP40 (ribonuclease P/MRP subunit p40)
- RPS10P2 (ribosomal protein S10 pseudogene 2)
- RPS25 (ribosomal protein S25)
- SCLY (selenocysteine lyase)
- SLC7A8 (solute carrier family 7 member 8)
- SNORA64 (small nucleolar RNA, H/ACA box 64)
- SNORA7A (small nucleolar RNA, H/ACA box 7A)
- SNORD38A (small nucleolar RNA, C/D box 38A)
- TMPRSS11D (transmembrane serine protease 11D)
- TOMM34 (translocase of outer mitochondrial membrane 34)
- TTLL12 (tubulin tyrosine ligase like 12)
- TUBA3C (tubulin alpha 3c)
- WAS (WASP actin nucleation promoting factor)

Signature: Leukemia_Sanchez-Guijo08_34genes
SuppTable2q Genes involved in protein translation
